Organism: Homo sapiens
Source: ChEA3 tissue library, endocrine glands
Content: genes co-expressed with the factor in samples of this tissue

Co-expressed genes (300):
DDX55, NMNAT1, WDR17, SLC25A51, RTKN2, ZNF93, ZNF587, KLHL35, HEMGN, SLX1B, IRGQ, CCDC197, ZNF286A, YBX1P10, RBM48, GSTO2, FTH1P21, SLC25A26, SLC25A18, HAS2, ZUP1, RD3, ZNF718, ZNF562, RP11-291L22.9,
IGHVII-23-1, IPO5P1, BAHD1, AC019109.1, RP11-430H12.2, ZNF675, TCEA1P2, SPATA21, RP11-52B19.10, RP11-486A14.1, SEPTIN7P2, CTD-2561J22.1, ERMN, TAF1A, LLNLF-176F2.1, RP11-126O22.1, ZNF971P, ATP6V0CP3, RP11-344N17.12, RP11-366M4.15, PRDX2P1, ADH4, CTD-2575K13.6, RP11-297L17.6, AC002075.4,
RP11-96C23.11, RP11-478C6.1, RP11-34P13.16, FTH1P16, HNRNPA1P42, CHP2, BCAS4, C1orf105, TMEM11, YBX1P6, RBMY2FP, LRCH3, LIPC, RGS17, IZUMO2, ZNF614, SLC6A11, KRT1, KCNG1, TRIM72, ZNF43, TTLL7, STX2, CELP, WNK4,
PANO1, RPSAP54, HBBP1, RP11-887P2.3, RP11-175B9.2, SNCA, RBM28, RP11-599B13.6, SMYD4, PFN1P1, PSMD10P2, PGAM1P5, RPL21P134, EIF5AL1, FBXO4, AAMDC, GSTT4, C16orf95, CIAO3, ZNF547, FTH1P5, EDRF1, GRM1, ISCA1P1, TMC1,
SLC36A2, RPL7P23, LRRC37A, IQCC, BTG3, FAH, DISP3, CLEC1A, MTBP, C1orf167, PCDHB16, EBPL, ISCA1, RPS14P8, SLC6A16, AC069542.1, ZNF347, SCIMP, FEM1A, RP11-100N21.1, SLC27A5, ZNF665, CLLU1, PIAS2, AMD1P4,
CENPL, EEF1A1P14, CTB-50E14.5, ZNF506, L3MBTL2, CEP76, SULT1C4, ZSCAN12, RPSAP44, JSRP1, MPV17L, AC104389.1, IARS2P1, RP11-226E21.4, AHI1, FBXO43, ZNF442, S1PR2, SLC43A2, ICOSLG, GOLGA8R, RP11-570G20.1, AC016712.1, SLC25A39, GMPR,
CHRNB4, POLR3A, TMEM158, TRMT6, BKGD, ZFP30, RP11-252A24.2, MTND1P10, STRADB, MAPK1, HNRNPA1P8, MXI1, THAP2, PPIL3, UQCRHL, MNT, FAM47E, CPS1, ZNF667, COA4, RADX, TOGARAM2, CTC-281F24.3, FTH1P23, PRKN,
FAM184B, TWIST1, OAZ3, SDHAF4, QTRT2, MCRIP1, CTC-260F20.3, HYCC2, PTAFR, CELF5, UTP15, PRRT3, QPCTL, GCM1, KCNN1, BANP, SCAND1, PRR23C, RP11-64C12.3, NOCT, CFAP300, SYT15, SPN, C14orf39, ZNF440,
CHRNA5, BLVRB, PIGC, ZNF417, NAV3, CYSTM1, UBBP4, STRN3, MITD1, SLC2A1, BOLA2B, CYB5R5, RAC1P9, ARPC1A, RP11-624J6.2, RP11-548K12.10, GLRX5, PCBD2, CEP152, ALG14, IDO2, STK4, SPTY2D1, GTF2IP13, RCBTB2P1,
LA16C-3G11.7, SLC9A4, BCDIN3D, LRRC57, TAF7, P2RX5-TAX1BP3, RAB40B, CMB9-22P13.1, PSME4, MEFV, TIRAP, NR1I3, RP11-648O15.1, AC007677.2, MRPL12, AC139143.2, RIPPLY3, WDR83OS, PLEKHJ1, CASTOR3P, PITHD1, LRRIQ1, RP11-390M11.1, DDX25, RSU1P3,
DOC2A, UBR1, ING5, TIPE1, GFOD2, KIF19, SLC13A1, DCAF10, ANKRA2, KATNAL2, SLC35E2A, CSNK1G1, KCNMB4, POLR2G, ZNF785, SFMBT1, AASS, IRAG1, SLC24A4, WFDC10A, DNAI7, PIPOX, MCM8, PAM16, ZNF445,
RAB8A, CTDSPL2, ASB16, SEPTIN1, RAP2C, PPARGC1B, DUXAP4, OR52Q1P, GPLD1, ZNF121, ZNF90, RPS17P8, SEPTIN7P6, RPL6P5, CRX, RAD52, GARRE1, RP11-568K15.1, KLRD1, SLC12A6, PCBP2P1, L2HGDH, TIAM2, SIAH1, GRK3

Transcription factor: ZNF529 (zinc finger protein 529)
